Organism: Mus musculus (genes given as human orthologs)
Source: Harmonizome dataset MPO Gene-Phenotype Associations
Set type: phenotype
Association: gene-phenotype associations from phenotyping studies of knockout mice
Measurement: association by various assays depending on phenotype

Genes (109):
- ADAM17 (ADAM metallopeptidase domain 17)
- ALKBH1 (alkB homolog 1, histone H2A dioxygenase)
- ANKRD12 (ankyrin repeat domain 12)
- ATF4 (activating transcription factor 4)
- B9D1 (B9 domain containing 1)
- BCAR3 (BCAR3 adaptor protein, NSP family member)
- BMP4 (bone morphogenetic protein 4)
- C1orf198 (chromosome 1 open reading frame 198)
- CD28 (CD28 molecule)
- CDKN2A (cyclin dependent kinase inhibitor 2A)
- CHRM3 (cholinergic receptor muscarinic 3)
- CHRNA3 (cholinergic receptor nicotinic alpha 3 subunit)
- CHRNA9 (cholinergic receptor nicotinic alpha 9 subunit)
- CITED2 (Cbp/p300 interacting transactivator with ED-rich tail 2)
- CLK1 (CDC like kinase 1)
- COL4A1 (collagen type IV alpha 1 chain)
- CPAP (centrosome assembly and centriole elongation protein)
- CYB561 (cytochrome b561)
- CYP1B1 (cytochrome P450 family 1 subfamily B member 1)
- DCT (dopachrome tautomerase)
- DSG1 (desmoglein 1)
- DTNBP1 (dystrobrevin binding protein 1)
- EGLN3 (egl-9 family hypoxia inducible factor 3)
- EHD1 (EH domain containing 1)
- EMID1 (EMI domain containing 1)
- FBXO47 (F-box protein 47)
- FGF10 (fibroblast growth factor 10)
- FGF11 (fibroblast growth factor 11)
- FLNA (filamin A)
- FOXC1 (forkhead box C1)
- FOXC2 (forkhead box C2)
- FOXE3 (forkhead box E3)
- FOXF2 (forkhead box F2)
- GAS1 (growth arrest specific 1)
- GJA1 (gap junction protein alpha 1)
- GLCE (glucuronic acid epimerase)
- GLI3 (GLI family zinc finger 3)
- GPNMB (glycoprotein nmb)
- GPR143 (G protein-coupled receptor 143)
- GRHL3 (grainyhead like transcription factor 3)
- GRIP1 (glutamate receptor interacting protein 1)
- GSK3A (glycogen synthase kinase 3 alpha)
- HPS1 (HPS1 biogenesis of lysosomal organelles complex 3 subunit 1)
- HPS3 (HPS3 biogenesis of lysosomal organelles complex 2 subunit 1)
- HS2ST1 (heparan sulfate 2-O-sulfotransferase 1)
- JAG1 (jagged canonical Notch ligand 1)
- JMJD1C (jumonji domain containing 1C)
- KDM4C (lysine demethylase 4C)
- KDM8 (lysine demethylase 8 (putative))
- KERA (keratocan)
- KLHDC2 (kelch domain containing 2)
- LGR4 (leucine rich repeat containing G protein-coupled receptor 4)
- LMX1B (LIM homeobox transcription factor 1 beta)
- LRIG1 (leucine rich repeats and immunoglobulin like domains 1)
- LYST (lysosomal trafficking regulator)
- MAB21L1 (mab-21 like 1)
- MAF (MAF bZIP transcription factor)
- MITF (melanocyte inducing transcription factor)
- MPI (mannose phosphate isomerase)
- MSX2 (msh homeobox 2)
- MYO10 (myosin X)
- NCAPH (non-SMC condensin I complex subunit H)
- NDST1 (N-deacetylase and N-sulfotransferase 1)
- NECTIN1 (nectin cell adhesion molecule 1)
- NECTIN3 (nectin cell adhesion molecule 3)
- NMNAT1 (nicotinamide nucleotide adenylyltransferase 1)
- NR1D2 (nuclear receptor subfamily 1 group D member 2)
- NRG1 (neuregulin 1)
- NTRK1 (neurotrophic receptor tyrosine kinase 1)
- NXN (nucleoredoxin)
- OTX1 (orthodenticle homeobox 1)
- OTX2 (orthodenticle homeobox 2)
- PAX6 (paired box 6)
- PDC (phosducin)
- PEX3 (peroxisomal biogenesis factor 3)
- PHOX2B (paired like homeobox 2B)
- PITX2 (paired like homeodomain 2)
- PITX3 (paired like homeodomain 3)
- POU4F2 (POU class 4 homeobox 2)
- PPP1R13L (protein phosphatase 1 regulatory subunit 13 like)
- PRDX6 (peroxiredoxin 6)
- PRSS56 (serine protease 56)
- PXDN (peroxidasin)
- RAB38 (RAB38, member RAS oncogene family)
- RPE65 (retinoid isomerohydrolase RPE65)
- SETMAR (SET and mariner transposase domain methyltransferase)
- SFRP1 (secreted frizzled related protein 1)
- SH3PXD2B (SH3 and PX domains 2B)
- SIRT1 (sirtuin 1)
- SIRT6 (sirtuin 6)
- SLC20A2 (solute carrier family 20 member 2)
- SLC24A5 (solute carrier family 24 member 5)
- SLX4 (SLX4 structure-specific endonuclease subunit)
- SMOC1 (SPARC related modular calcium binding 1)
- SNIP1 (Smad nuclear interacting protein 1)
- SPARC (secreted protein acidic and cysteine rich)
- SPNS2 (SPNS lysolipid transporter 2, sphingosine-1-phosphate)
- TCF7 (transcription factor 7)
- TCF7L1 (transcription factor 7 like 1)
- TDRD7 (tudor domain containing 7)
- TFAP2A (transcription factor AP-2 alpha)
- TGFA (transforming growth factor alpha)
- TGFB2 (transforming growth factor beta 2)
- TMC8 (transmembrane channel like 8)
- TYR (tyrosinase)
- TYRP1 (tyrosinase related protein 1)
- VAV2 (vav guanine nucleotide exchange factor 2)
- VPS33A (VPS33A core subunit of CORVET and HOPS complexes)
- ZEB1 (zinc finger E-box binding homeobox 1)

Gene list: abnormal anterior uvea morphology
any structural anomaly of any of the parts of the front, or ventral, portion of the vascular, pigmentary, or middle coat of the eye, including the ciliary body and the iris (Mammalian Phenotype Ontology, MP_0005194)
Link: http://www.informatics.jax.org/searches/Phat.cgi?id=MP:0005194
